# Dimethylthiambutene Action Pathway

Organism: Rattus norvegicus
Source: SMPDB, Enrichment Map gene sets
Note: members projected from human orthologs

Genes (27):
- Cacnb1 (calcium voltage-gated channel auxiliary subunit beta 1)
- Slc6a2 (solute carrier family 6 member 2)
- Cacna1a (calcium voltage-gated channel subunit alpha1 A)
- Drd1 (dopamine receptor D1)
- Chrna4 (cholinergic receptor nicotinic alpha 4 subunit)
- Atp1b2 (ATPase Na+/K+ transporting subunit beta 2)
- Scn10a (sodium voltage-gated channel alpha subunit 10)
- Pcsk2 (proprotein convertase subtilisin/kexin type 2)
- Atp1a2 (ATPase Na+/K+ transporting subunit alpha 2)
- Grin2a (glutamate ionotropic receptor NMDA type subunit 2A)
- Slc6a3 (solute carrier family 6 member 3)
- Slc6a4 (solute carrier family 6 member 4)
- Atp1b1 (ATPase Na+/K+ transporting subunit beta 1)
- Fxyd2 (FXYD domain-containing ion transport regulator 2)
- Adra1a (adrenoceptor alpha 1A)
- Htr1a (5-hydroxytryptamine receptor 1A)
- Atp1b3 (ATPase Na+/K+ transporting subunit beta 3)
- Atp1a4 (ATPase Na+/K+ transporting subunit alpha 4)
- Atp1a1 (ATPase Na+/K+ transporting subunit alpha 1)
- Oprm1 (opioid receptor, mu 1)
- Atp1a3 (ATPase Na+/K+ transporting subunit alpha 3)
- Scn1b (sodium voltage-gated channel beta subunit 1)
- Pomc (proopiomelanocortin)
- Cacna2d2 (calcium voltage-gated channel auxiliary subunit alpha2delta 2)
- Chrnb2 (cholinergic receptor nicotinic beta 2 subunit)
- Grin1 (glutamate ionotropic receptor NMDA type subunit 1)
- Kcnd2 (potassium voltage-gated channel subfamily D member 2)

Identifier: SMP0000680
